# Cdc23

Organism: Mus musculus
Source: miEAA, miRTarBase mature

microRNAs (2):
mmu-miR-335-3p mmu-miR-544-5p
